Organism: Homo sapiens
Source: Harmonizome dataset DisGeNET Gene-Disease Associations
Set type: disease
Association: gene-disease associations curated from genetic association studies
Measurement: genetic association by data aggregation from genome-wide association and other genetic association studies

Genes (13):
- IL1B (interleukin 1 beta)
- CSF3 (colony stimulating factor 3)
- DAPK1 (death associated protein kinase 1)
- ERBB2 (erb-b2 receptor tyrosine kinase 2)
- COMT (catechol-O-methyltransferase)
- MPO (myeloperoxidase)
- RARA (retinoic acid receptor alpha)
- IL1A (interleukin 1 alpha)
- NPPB (natriuretic peptide B)
- GSTM1 (glutathione S-transferase mu 1)
- PML (PML nuclear body scaffold)
- REN (renin)
- RAD9A (RAD9 checkpoint clamp component A)

Gene list: Treatment Related Secondary Malignancy
Link: https://www.disgenet.org/browser/0/1/0/C0877578
